GO term: cysteine-type aminopeptidase activity
Species: Xenopus laevis
Database: Gene Ontology annotations
Description: Catalysis of the hydrolysis of a single N-terminal amino acid residue from a polypeptide chain by a mechanism in which the sulfhydryl group of a cysteine residue at the active center acts as a nucleophile.
Identifier: GO:0070005
Parent terms: is a aminopeptidase activity; is a cysteine-type exopeptidase activity
Aspect: molecular function
Evidence codes: IEA electronic annotation

Genes annotated directly (2):
- blmh.L (bleomycin hydrolase L homeolog): enables, IEA
- blmh.S (bleomycin hydrolase S homeolog): enables, IEA
